PMC7393105-42003 2020 1124 MOESM6 ESM.xlsx-genes Up Adult MET Human SCZ-Gene Symbol MET
Homo sapiens, Enrichr library Rummagene kinases

Study: PMC7393105
Set type: gene sets mined from supplementary tables of open-access papers
Resource: https://rummagene.com/

Genes (146):
ABCA1, ABCB8, ABCB9, ACOT6, ADAMTS9, ADAMTSL1, AOAH, APOC1, ARHGAP28, ARHGAP4, ARHGEF15, ASPG, ATCAY, ATP7B, BCL3, BCR, CARD6, CCL28, CCRL2, CDC42EP4, CDH24, CDRT4, CERCAM, CHST3, CLEC14A,
COL23A1, COQ7, COQ8B, CORO2B, COX5A, CPZ, CRYZ, CSPG4, CYP11A1, DALRD3, DCXR, DDX11, DDX11L8, DDX12P, DMRT2, DNASE1, DNMT3B, EIF4A2, ESAM, ETV4, EVC, F2R, FAM181A, FGD3, FMNL3,
FUT8, FZD9, GALNT10, GARNL3, GDF10, GLCE, GLUL, GMEB2, GOPC, GPR146, HINT2, HMBS, ICAM1, IGDCC4, ITGAX, ITPR2, JAG1, JKAMP, KATNAL2, KIRREL3, KLHL5, LDLRAP1, LRFN3, LRIG1, LUZP1,
MAPKAPK2, MCF2L, MFNG, MFSD1, MID1, NAGA, NBEAL2, NCKAP5, NEO1, NEU4, NEURL3, NLRC3, NOTCH3, NTHL1, NTRK3, NUDT15, NXPH3, OLIG1, PASK, PCK2, PDK1, PDLIM3, PGGHG, PIWIL2, PLIN1,
PLIN4, PLSCR4, POLL, POLR1D, PPCDC, PPP1R14C, RBM20, RCC1L, RCSD1, RHOH, RNASEL, RPL13A, RPS2, S100A16, SEMA5B, SERPINF2, SLC11A1, SLC12A9, SLC14A1, SLC19A1, SLC25A45, SLC44A1, SLC4A2, SMOC1, SPC24,
SRGAP2, SRSF6, ST3GAL2, STAC, STEAP1, STEAP1B, SYDE2, TACSTD2, TBXAS1, TGM2, THEM5, TM7SF2, TMEM132C, TMEM151B, TMEM176B, TMEM235, TUBA8, UQCRQ, WNT2, WTIP, ZWILCH
